# developmental and epileptic encephalopathy 120

Organism: Xenopus tropicalis
Source: Alliance of Genome Resources disease annotations
Evidence codes: IEA electronic annotation

A developmental and epileptic encephalopathy that is characterized by severe infantile epilepsy, developmental delay, and intellectual disability and that has material basis in heterozygous mutation in the BAIAP2 gene on chromosome 17q25.

Associated genes (1):
- baiap2 (BAI1-associated protein 2): implicated via orthology, IEA based on BAIAP2 (Hsa)

Identifier: DOID:0051089
Synonyms: DEE120
Parent terms: is a autosomal dominant disease; is a developmental and epileptic encephalopathy
